# acylglycerol metabolic process

Organism: Homo sapiens
Source: miEAA, miRPathDB GO Biological process mature

microRNAs (9):
- hsa-miR-126-3p
- hsa-miR-132-3p
- hsa-miR-199a-5p
- hsa-miR-19a-3p
- hsa-miR-223-3p
- hsa-miR-33b-5p
- hsa-miR-4727-5p
- hsa-miR-5001-3p
- hsa-miR-6738-3p
